Relations of Homo sapiens POLR1D in curated interaction databases, through Pathway Commons

POLR1D interacts with AKAP9 (BioGRID) [PMID 35271311]; ANP32B (BioGRID) [PMID 35271311]; ANP32E (BioGRID) [PMID 35271311]; ASNSD1 (BioGRID) [PMID 35271311]; ATL1 (BioGRID) [PMID 35271311]; BAZ1A (BioGRID) [PMID 35271311]; BDP1 (BioGRID) [PMID 35271311]; BRF1 (BioGRID) [PMID 35271311]; CACYBP (BioGRID) [PMID 35271311]; CASP6 (IntAct) [PMID 32814053]; CDC25A (IntAct/BioGRID) [PMID 21988832]; CDC42 (IntAct/BioGRID) [PMID 26496610]; CDC42EP4 (BioGRID) [PMID 35271311]; CDK8 (IntAct/BioGRID) [PMID 26496610]; CHUK (HPRD) [PMID 14743216]; CRCP (IntAct/BioGRID) [PMID 22939629, 24981860, 26344197, 33558764, 33558766, 33961781 and 1 more]; CRKL (IntAct/BioGRID) [PMID 21988832]; CTR9 (BioGRID) [PMID 35271311]; CUL1 (HPRD) [PMID 14743216]; DCAF13 (BioGRID) [PMID 26344197]; DDIT3 (IntAct/BioGRID) [PMID 21988832]; DDX18 (BioGRID) [PMID 26344197]; DEK (BioGRID) [PMID 35271311]; DHX15 (BioGRID) [PMID 35271311]; DNAAF10 (BioGRID) [PMID 24981860, 35271311].
POLR1D interacts with DNAJB4 (BioGRID) [PMID 21988832]; DNAJB6 (BioGRID) [PMID 21988832]; DPF2 (BioGRID) [PMID 28533407]; E2F4 (IntAct/BioGRID) [PMID 21988832]; EGLN3 (BioGRID) [PMID 26972000]; FBXW11 (HPRD) [PMID 14743216]; GCC2 (BioGRID) [PMID 35271311]; GOLGA2 (BioGRID) [PMID 35271311]; GPN1 (BioGRID) [PMID 33961781, 35271311]; GPN3 (IntAct/BioGRID) [PMID 26186194, 28514442, 33961781, 35271311]; GRB2 (IntAct/BioGRID) [PMID 18230642, 18624398]; GRWD1 (BioGRID) [PMID 26344197]; GSN (IntAct) [PMID 32814053]; GTF3C3 (BioGRID) [PMID 35271311]; HAX1 (BioGRID) [PMID 21988832]; HEATR1 (BioGRID) [PMID 35271311]; HSP90AB1 (BioGRID) [PMID 35271311]; HTRA2 (IntAct/BioGRID) [PMID 31617661]; IKBKB (HPRD) [PMID 14743216]; IKBKG (HPRD) [PMID 14743216]; IMMP1L (IntAct/BioGRID) [PMID 31617661]; IMMP2L (IntAct/BioGRID) [PMID 31617661]; INPPL1 (BioGRID) [PMID 33961781]; IPO5 (BioGRID) [PMID 35271311]; IQGAP2 (HPRD) [PMID 14743216].
POLR1D interacts with KARS1 (BioGRID) [PMID 35271311]; KPNA2 (BioGRID/HPRD) [PMID 14743216, 35271311]; KPNB1 (BioGRID) [PMID 35271311]; LAMP2 (IntAct) [PMID 32814053]; LPAR6 (HPRD) [PMID 14743216]; LRPPRC (HPRD) [PMID 14743216]; MAF1 (BioGRID) [PMID 35271311]; MAGEA11 (IntAct/BioGRID/HPRD) [PMID 16189514]; MAPRE2 (BioGRID) [PMID 35271311]; MAX (BIND) [PMID 12808131]; MBD3 (BioGRID) [PMID 35271311]; MCC (HPRD) [PMID 14743216]; MED13 (BioGRID) [PMID 35271311]; MED4 (BioGRID) [PMID 24981860]; MPDZ (BioGRID) [PMID 35271311]; MRPL12 (BioGRID) [PMID 21988832]; MTIF2 (HPRD) [PMID 14743216]; MYC (BIND/BioGRID) [PMID 12808131, 29467282, 35013218]; MYCN (BioGRID) [PMID 35013218]; MYZAP (BioGRID) [PMID 24981860]; NFKB1 (HPRD) [PMID 14743216]; NFKB2 (HPRD) [PMID 14743216]; NFKBIB (IntAct/DIP/HPRD) [PMID 14743216]; NOB1 (BioGRID) [PMID 26344197]; NOP9 (BioGRID) [PMID 26344197].
POLR1D interacts with NR2C2 (BioGRID) [PMID 30463901]; NR3C1 (IntAct/BioGRID) [PMID 21988832]; OSGEP (BioGRID) [PMID 35271311]; PDCD2 (HPRD) [PMID 14743216]; PDRG1 (BioGRID) [PMID 24981860, 35271311]; PFDN2 (BioGRID) [PMID 24981860]; PFDN6 (BioGRID) [PMID 24981860, 35271311]; PGAM1 (BioGRID) [PMID 35271311]; PICALM (BioGRID) [PMID 35271311]; PIH1D1 (BioGRID) [PMID 24981860, 35271311]; POLR1A (IntAct/BioGRID) [PMID 19214185, 22939629, 24981860, 26344197, 26496610, 33961781 and 2 more]; POLR1B (IntAct/BioGRID/HPRD) [PMID 14743216, 19214185, 22939629, 24981860, 26344197, 33961781 and 1 more]; POLR1C (IntAct/BioGRID/HPRD) [PMID 8955128, 16189514, 19214185, 21988832, 24981860, 25416956 and 7 more]; POLR1E (IntAct/BioGRID/HPRD) [PMID 14743216, 19214185, 24981860, 33961781, 35271311]; POLR1F (BioGRID) [PMID 26186194, 26344197, 33961781, 35271311]; POLR1G (IntAct/BioGRID/HPRD) [PMID 14743216, 15226435, 19214185, 24981860, 33961781, 35271311]; POLR1H (BioGRID) [PMID 24981860, 33961781]; POLR2A (BioGRID) [PMID 24981860]; POLR2B (BioGRID) [PMID 24981860]; POLR2C (BioGRID) [PMID 22939629, 24981860, 26344197]; POLR2D (BioGRID) [PMID 24981860]; POLR2E (IntAct/BioGRID) [PMID 19214185, 24981860, 26344197, 33558764, 33558766, 33961781 and 1 more]; POLR2F (IntAct/BioGRID) [PMID 24981860, 26496610, 33558764, 33558766, 33961781, 35271311]; POLR2G (BioGRID) [PMID 24981860]; POLR2H (IntAct/BioGRID/HPRD) [PMID 14743216, 19214185, 24981860, 26344197, 33558764, 33558766 and 2 more].
POLR1D interacts with POLR2I (BioGRID) [PMID 24981860]; POLR2J (BioGRID) [PMID 24981860]; POLR2K (IntAct/BioGRID) [PMID 24981860, 33558764, 33558766, 35271311]; POLR2L (IntAct/BioGRID/HPRD) [PMID 14743216, 19214185, 24981860, 26344197, 33558764, 33558766 and 2 more]; POLR2M (BioGRID) [PMID 24981860]; POLR3A (IntAct/BioGRID) [PMID 22939629, 24981860, 26344197, 33558764, 33558766, 33961781 and 1 more]; POLR3B (IntAct/BioGRID) [PMID 22939629, 24981860, 26344197, 33558764, 33558766, 33674783 and 2 more]; POLR3C (IntAct/BioGRID) [PMID 26344197, 33558764, 33558766, 33961781, 35271311]; POLR3D (IntAct/BioGRID) [PMID 12391170, 22939629, 24981860, 26186194, 26344197, 28514442 and 4 more]; POLR3E (IntAct/BioGRID) [PMID 24981860, 33558764, 33558766, 33961781, 35271311]; POLR3F (IntAct/BioGRID) [PMID 26344197, 33558764, 33558766, 33961781, 35271311]; POLR3G (IntAct/BioGRID) [PMID 33558764, 33558766, 33961781, 35271311]; POLR3GL (IntAct/BioGRID) [PMID 28514442, 33961781, 35271311]; POLR3H (IntAct/BioGRID) [PMID 17643375, 22939629, 24981860, 26344197, 33558764, 33558766 and 2 more]; POLR3K (IntAct/BioGRID) [PMID 24981860, 33558764, 33558766, 33961781, 35271311]; PPP1R9A (BioGRID) [PMID 35271311]; PXN (IntAct/BioGRID) [PMID 21988832]; RAN (IntAct) [PMID 32814053]; RANBP2 (BioGRID) [PMID 35271311]; RASAL2 (HPRD) [PMID 14743216]; REL (HPRD) [PMID 14743216]; RELA (HPRD) [PMID 14743216]; RNF213 (BioGRID) [PMID 35271311]; RPAP1 (BioGRID) [PMID 35271311]; RPAP2 (BioGRID) [PMID 24981860].
POLR1D interacts with RPAP3 (BioGRID) [PMID 24981860, 33961781, 35271311]; RPRD1A (BioGRID) [PMID 24981860]; RPRD1B (BioGRID) [PMID 24981860]; RPRD2 (BioGRID) [PMID 24981860]; RPSA2 (BioGRID) [PMID 33961781]; RRN3 (BioGRID) [PMID 33961781]; RSRC1 (BioGRID) [PMID 35271311]; RUVBL1 (BioGRID) [PMID 35271311]; RUVBL2 (BioGRID) [PMID 35271311]; RYBP (IntAct/BioGRID) [PMID 34316702]; SEPTIN10 (BioGRID) [PMID 35271311]; SKAP1 (BioGRID) [PMID 26186194]; SKP1 (HPRD) [PMID 14743216]; SPSB3 (BioGRID) [PMID 33961781]; SSRP1 (IntAct) [PMID 19214185]; STAU1 (BioGRID) [PMID 36232890]; SUPT16H (IntAct) [PMID 19214185]; SYBU (BioGRID) [PMID 35271311]; TBKBP1 (BioGRID) [PMID 35271311]; TCP10L3 (BioGRID) [PMID 33961781]; TFPT (BioGRID) [PMID 33961781]; TMEM184C (BioGRID) [PMID 35271311]; TMEM38B (BioGRID) [PMID 35271311]; TPT1 (BioGRID) [PMID 28846114]; TRIM25 (BioGRID) [PMID 29117863].
POLR1D interacts with TRIP12 (BioGRID) [PMID 35271311]; TRMT1L (BioGRID) [PMID 35271311]; TSR1 (BioGRID) [PMID 26344197]; TUBA1A (BioGRID) [PMID 33961781]; UBN2 (BioGRID) [PMID 35271311]; UBQLN1 (IntAct) [PMID 32814053]; URI1 (BioGRID) [PMID 24981860, 27780869, 33961781, 35271311]; UXT (BioGRID) [PMID 24981860, 33961781, 35271311]; VPS13A (BioGRID) [PMID 35271311]; ZRANB1 (BioGRID) [PMID 35944360].
POLR1D is affected by magnesium(2+) (IntAct) [PMID 14681455, 33558764, 35133940]; zinc(2+) (IntAct) [PMID 14681455, 23150253, 33558764, 34887565, 35133940].
POLR1D is in a complex with CHUK (CORUM) [PMID 14743216]; CRCP (IntAct) [PMID 14681455, 33558764, 35133940]; CUL1 (CORUM) [PMID 14743216]; FBXW11 (CORUM) [PMID 14743216]; IKBKB (CORUM) [PMID 14743216]; IKBKG (CORUM) [PMID 14743216]; IQGAP2 (CORUM) [PMID 14743216]; KPNA2 (CORUM) [PMID 14743216]; LRPPRC (CORUM) [PMID 14743216]; MCC (CORUM) [PMID 14743216]; MTIF2 (CORUM) [PMID 14743216]; NFKB1 (CORUM) [PMID 14743216]; NFKB2 (CORUM) [PMID 14743216]; NFKBIB (CORUM) [PMID 14743216]; PDCD2 (CORUM) [PMID 14743216]; POLR1A (IntAct/CORUM) [PMID 14681455, 14743216, 23150253, 34887565]; POLR1B (IntAct/CORUM) [PMID 14681455, 14743216, 23150253, 34887565]; POLR1C (IntAct) [PMID 14681455, 23150253, 33558764, 34887565, 35133940]; POLR1E (IntAct/CORUM) [PMID 14681455, 14743216, 23150253, 34887565]; POLR1F (IntAct) [PMID 14681455, 23150253, 34887565]; POLR1G (IntAct/CORUM) [PMID 14681455, 14743216, 23150253, 34887565]; POLR1H (IntAct) [PMID 14681455, 23150253, 34887565]; POLR2E (IntAct) [PMID 14681455, 23150253, 33558764, 34887565, 35133940]; POLR2F (IntAct) [PMID 14681455, 23150253, 33558764, 34887565, 35133940]; POLR2H (IntAct/CORUM) [PMID 14681455, 14743216, 23150253, 33558764, 34887565, 35133940].
POLR1D is in a complex with POLR2K (IntAct) [PMID 14681455, 23150253, 33558764, 34887565, 35133940]; POLR2L (IntAct/CORUM) [PMID 14681455, 14743216, 23150253, 33558764, 34887565, 35133940]; POLR3A (IntAct) [PMID 14681455, 33558764, 35133940]; POLR3B (IntAct) [PMID 14681455, 33558764, 35133940]; POLR3C (IntAct) [PMID 14681455, 33558764, 35133940]; POLR3D (IntAct) [PMID 14681455, 33558764, 35133940]; POLR3E (IntAct) [PMID 14681455, 33558764, 35133940]; POLR3F (IntAct) [PMID 14681455, 33558764, 35133940]; POLR3G (IntAct) [PMID 14681455, 33558764, 35133940]; POLR3GL (IntAct) [PMID 14681455, 33558764, 35133940]; POLR3H (IntAct) [PMID 14681455, 33558764, 35133940]; POLR3K (IntAct) [PMID 14681455, 33558764, 35133940]; RASAL2 (CORUM) [PMID 14743216]; REL (CORUM) [PMID 14743216]; RELA (CORUM) [PMID 14743216]; SKP1 (CORUM) [PMID 14743216].